# Progressive distal muscle weakness

Organism: Homo sapiens
Source: DisGeNET, all sources
Class: Finding

Score 0.1 to 0.3 (14):
- CAV3 (caveolin 3)
- CRYAB (crystallin alpha B)
- DYNC1H1 (dynein cytoplasmic 1 heavy chain 1)
- GJB1 (gap junction protein beta 1)
- HADHA (hydroxyacyl-CoA dehydrogenase trifunctional multienzyme complex subunit alpha)
- HADHB (hydroxyacyl-CoA dehydrogenase trifunctional multienzyme complex subunit beta)
- NEB (nebulin)
- RYR1 (ryanodine receptor 1)
- MYOT (myotilin)
- LDB3 (LIM domain binding 3)
- KLHL9 (kelch like family member 9)
- PNPLA2 (patatin like domain 2, triacylglycerol lipase)
- TRPV4 (transient receptor potential cation channel subfamily V member 4)
- MYH14 (myosin heavy chain 14)

UMLS: C1836609
